microRNA set: RP11-429B14.1
Species: Homo sapiens
Database: miEAA, NPInter precursor

microRNAs (3):
hsa-mir-122, hsa-mir-148b, hsa-mir-24-1
